neurotransmitter receptor activity
Danio rerio, Gene Ontology annotations

Combining with a neurotransmitter and transmitting the signal to initiate a change in cell activity.

Identifier: GO:0030594
Parent terms: is a signaling receptor activity
Child terms with annotated genes: transmitter-gated channel activity (68); postsynaptic neurotransmitter receptor activity (33); G protein-coupled neurotransmitter receptor activity (9)
Aspect: molecular function
Evidence codes: IBA biological aspect of ancestor; IEA electronic annotation

Genes annotated directly (1):
- p2ry11 (purinergic receptor P2Y11): enables, IEA; IBA

Genes annotated directly: enables, IBA (15):
- htr7c (5-hydroxytryptamine (serotonin) receptor 7c)
- htr7d
- si:dkey-247m21.3 (si:dkey-247m21.3)
- hrh2a (histamine receptor H2a)
- or90e2 (odorant receptor, family 90, subfamily E, member 2)
- htr4 (5-hydroxytryptamine receptor 4)
- taar19s (trace amine associated receptor 19s)
- htr5aa (5-hydroxytryptamine receptor 5Aa)
- htr1fa (5-hydroxytryptamine receptor 1Fa)
- htr7a (5-hydroxytryptamine receptor 7a)
- htr1aa (5-hydroxytryptamine receptor 1A a)
- htr2cl2 (5-hydroxytryptamine (serotonin) receptor 2C, G protein-coupled-like 2)
- htr2aa (5-hydroxytryptamine receptor 2Aa)
- or90b1 (odorant receptor, family 90, subfamily B, member 1)
- htr6 (5-hydroxytryptamine receptor 6)

Further genes annotated to more specific terms (85):
chrm1a, chrm2b, chrm3a, chrm3b, chrm4a, chrm4b, chrm5a, chrm5b, chrna1, chrna10a, chrna10b, chrna11, chrna2b, chrna3, chrna4a, chrna8, chrna9a, chrna9b, chrnb1l, chrnb2, chrnb4, chrnb5a, chrnb5b, chrne, chrng,
drd1a, drd2l, drd3, drd4-rs, drd4a, drd5a, drd5b, drd7, gabra1, gabra2a, gabra5, gabra6a, gabra6b, gabrb1, gabrb2a, gabrb3, gabrb4, gabrd, gabrg1, gabrg2, gabrp, gabrr1, gabrr2a, gabrr3b, gabrz,
glra1, glra3, glra4a, glra4b, gria2a, gria2b, gria3a, gria3b, gria4b, grid1a, grid1b, grid2, grik1a, grik1b, grik2, grik3, grik4, grik5, grik6, grin1a, grin1b, grin2aa, grin2ab, grin2ba, grin2bb,
grin2ca, grin2cb, grin2da, grin2db, grin3a, grin3ba, grin3bb, kctd12b, si:ch211-251b21.1, si:ch211-264f5.8
